Organism: Homo sapiens
Source: Alliance of Genome Resources disease annotations
Evidence codes: IEA electronic annotation

Associated genes (2):
- GDF1 (growth differentiation factor 1): implicated via orthology, IEA based on Gdf1 (Mmu)
- IHH (Indian hedgehog signaling molecule): implicated via orthology, IEA based on Ihh (Mmu)

Disease: annular pancreas
A pancreas disease characterized by autosomal dominant inheritance of the annular pancreas (head of the pancreas forming a ring around the second portion of the duodenum) and duodenal stenosis.
Identifier: DOID:0060850
Parent terms: is a pancreas disease
